Organism: Caenorhabditis elegans
Source: WormEnrichr library GO Biological Process 2018
Set type: genes annotated to a Gene Ontology biological process

Genes (49):
kcc-1, acc-1, kcc-3, acc-3, lgc-39, lgc-32, lgc-46, lgc-37, B0303.11, sulp-2, acc-2, lgc-49, lgc-43, clh-6, sulp-3, sulp-5, lgc-45, lgc-44, avr-15, lgc-40, kcc-2, sulp-7, avr-14, lgc-58, lgc-47,
lgc-53, lgc-50, lgc-52, sulp-8, lgc-57, glc-4, glc-3, lgc-55, lgc-48, lgc-54, glc-2, glc-1, T04B8.5, sulp-6, lgc-56, lgc-51, nkcc-1, lgc-42, F10E7.9, sulp-4, acc-4, sulp-1, lgc-41, mod-1

Set: chloride transmembrane transport (GO:1902476)
